# SMAD5 (SMAD family member 5)

Organism: Homo sapiens
Source: ChEA3, ARCHS4 co-expression library
Content: the 300 genes whose expression follows the factor's most closely across public RNA-seq samples

Co-expressed genes (300):
CASD1, GPR180, API5, CDC73, PLEKHA3P1, IKBIP, DNAJC21, SUCO, PRRC1, NBPF1, NAA50, TNPO1, MARCHF7, TEAD1, RIF1, CFAP97, TSLIG3B, HCLS1, PPP4R2, CEP20, IPO7, ZNF660, LAPTM5, CYBA, PANK3,
LIPJ, CD53, GNG12, RAB28, PTPN6, ASCC3, RAC2, QSER1, CORO1A, KIF5B, GPSM3, LSP1, ARHGAP45, XPO1, LRP6, DOCK1, PRKDC, ARHGAP30, FAM76A, PIK3C2A, PTPN13, IPO5, FMNL1, TJP1, SEPTIN10,
CCDC88B, LCP1, LIMD2, G3BP1, KCNAB2, FMR1, ARHGAP4, CANX, PARVG, GMIP, CSK, ARHGEF1, GMFG, PTK2B, HLA-E, GRK2, ARHGDIB, PAWR, RIN3, ARL5B, IPO11, RHOG, TMC6, SHKBP1, EFHD2,
ARRB2, SLC25A36, CYTH1, NUCKS1, CLIC4, PSMB10, TM9SF3, LCP2, CKAP5, DEPDC1, ITGB2, FERMT2, LGALS9, CYTH4, PSD4, YES1, ADGRE5, RASAL3, ACAP1, NCKAP1, TNFRSF1B, SMAP2, PTAR1, SASH3, AKNA,
NAPA, WAS, MYO1G, DEF6, PLS3, CAPRIN1, TBC1D10C, RYK, LRRC70, MOB3A, ITGAV, STK10, B2M, SIPA1, RASSF5, MYO1B, AMOTL1, BPNT2, ARHGAP5, TCIRG1, SUN2, MIB1, ADGRL2, LMAN1, GXYLT1,
TAP1, HLA-B, CTNNB1, PLCB2, WWC2, N4BP2L2, LGR4, TNFRSF14, UNC13D, TMC8, NUFIP2, SOCS2, LAMC1, PTPRG, CD37, ENAH, NCF4, HLA-A, ARPC1B, ANKRD50, NUP155, ATP6V0C, RNF166, TLE5, SEPTIN2,
RAD23B, CORO7, CALU, DOCK8, APBB1IP, DARS1, TRABD, PTPN14, ARHGAP27, PSMB9, DOCK2, ICAM3, PIK3CD, CLTC, FGD3, RPS6KA1, HCK, IKZF1, CISD1P1, PPP1R18, TMTC3, CSE1L, EIF4B, STAT6, GSDMD,
MYO1F, IL16, MAP3K11, RCSD1, IRF1, INPP5D, PTPRCAP, RHOBTB3, RCN1, SH3BP1, YPEL3, HACD3, CBX5, USO1, EVI2B, ITPRID2, ANKRD17, NR1H2, AFF4, GTF3C4, WEE1, CD4, ADAM8, GPC6, FGR,
RNASET2, ARHGAP42, HAUS6, KCTD3, PTPRC, FZD6, FERMT3, PILRA, IL2RG, TWF1, TASOR2, PFN1, RDX, THEMIS2, WIPF1, SEPTIN11, RGS19, LARP4, CYTIP, SACS, SERBP1, CAND1, ITGAL, ANLN, CD3E,
SKIC3, SEMA4D, ITGB1, DENND1C, DPP7, VASP, FAM78A, EIF1AX, VAV1, DGKZ, ARAP1, DPEP2, TYROBP, PAICS, RASSF8, CD48, RAB11B, GNAI2, STXBP2, NAP1L1, RAI14, VMA21, GRK6, LRCH4, RFC3,
NLRP1, FAT1, LAMB1, CAPZB, OGFR, PSME1, TANC1, OAZ1, ARCN1, PSMB8, KIF11, UNC93B1, PRR13, SLK, ASPM, TMED7, EVL, MORF4L2, MPDZ, IARS1, ARHGAP25, KTN1, TRAF3IP3, ANKRD13D, FCHO1,
PCED1B, ABCA7, COPS2, LRPPRC, DBNL, NCF2, IQSEC1, WBP2, SLC36A4, ECT2, S1PR4, PSTPIP1, CFP, EMP3, LIFR, CCNG1, PTPRM, ATP11C, LITAF, IRF9, DPY19L4, CHML, ACACA, MAN2B1, DST
